ELL2
Homo sapiens, Harmonizome dataset Pathway Commons Protein-Protein Interactions

elongation factor, RNA polymerase II, 2.  (NCBI Entrez Gene Database, 22936)

Link: http://www.ncbi.nlm.nih.gov/gene/22936
Set type: interacting protein
Association: protein-protein associations from low-throughput or high-throughput protein-protein interaction data
Measurement: association by data aggregation

Genes (150):
ACIN1, AFF1, AFF4, AHCTF1, ANAPC1, ANAPC2, ANAPC5, BAG2, CASK, CCAR1, CCNC, CCNT1, CCNT2, CDC23, CDK19, CDK8, CDK9, CHD9, CMSS1, DCD, DDB1, DDX20, DDX21, DDX31, DDX39B,
DDX3X, DDX50, DDX52, DNAJA1, DNALI1, DNM2, EAF1, EAF2, EEF1A1, EIF4A1, ELL, ELL3, FBL, GCN1, GPN3, HCFC1, HDAC6, HNRNPM, HSPA1L, HSPA9, HSPD1, IPO4, KANSL3, KPNA2, KPNA4,
LMNA, LUC7L3, MED1, MED10, MED11, MED12, MED13, MED13L, MED14, MED15, MED16, MED17, MED18, MED19, MED20, MED21, MED22, MED23, MED24, MED25, MED26, MED27, MED28, MED29, MED30,
MED31, MED4, MED6, MED7, MED8, MED9, MLLT1, MLLT3, MYBBP1A, NOC4L, NOL8, NOLC1, NONO, NOP56, NOP58, NPM1, NUMA1, P3H1, P4HB, PNN, POLR2A, POLR2B, POLR2C, POLR2D, POLR2E,
POLR2F, POLR2G, POLR2H, POLR2I, POLR2J, POLR2K, POLR2L, PPIG, PRP4K, PTBP1, RANGAP1, RBM39, RECQL5, RNPS1, RPAP2, RSL1D1, RUVBL1, SIAH1, SMC4, SMN2, SNRPD1, SRSF3, TAF1, TAF10, TAF11,
TAF13, TAF15, TAF2, TAF3, TAF4, TAF4B, TAF5, TAF6, TAF7, TAF8, TAF9, TARDBP, TBP, TCOF1, TMLHE, TMPO, TTN, U2SURP, UBB, UBC, UBR5, UBTF, ZBTB9, ZCCHC10, ZNF281
